Organism: Mus musculus
Source: singleCellBase
Tissue: Liver

Markers, PMID 30283141 (8):
Alb, Apoa1, Cyp2e1, Glul, Gulo, Oat, Serpina1c, Ttr

Markers, PMID 30283141 (8):
Alb Apoa1 Cdh1 Cyp2f2 Hal Pck1 Serpina1c Ttr

Markers, PMID 30283141 (8):
Alb, Apoa1, Ass1, Gstp1, Hamp, Serpina1c, Ttr, Ubb

Markers, PMID 30500539 (10):
Rbp4, Fn1, Alb, Slc1a2, Ttr, Fga, Hnf4a, Serpina1c, Glul, Apoa1

Markers, PMID 31398325 (1):
Apoc3

Markers, PMID 31514486 (1):
Alb

Markers, PMID 31514486 (1):
- Mup3 (major urinary protein 3)

Markers, PMID 31747600 (1):
- Alb (albumin)

Markers, PMID 31784108 (5):
Ttr, Pck1, Apob, Apoa1, G6pc1

Markers, PMID 32362324 (20):
Serpina1b Serpina3k Apoc3 Serpina1c Clu Mup11 Apoa1 Mup20 Ambp Bhmt Apoa2 Rbp4 Serpina1a Serpina1e Ttr Mup3 Alb Mup7 Fabp1 Spp1

Markers, PMID 32663195 (4):
Alb, Apoa2, Dcn, Ttr

Markers, PMID 33106666 (6):
Alb Ambp Cyp2e1 Rbp4 Spp1 Ttr

Markers, PMID 32513687 (1):
Gulo

Markers, PMID 32513687 (1):
- Hsd17b13 (hydroxysteroid (17-beta) dehydrogenase 13)

Markers, PMID 32513687 (1):
- Pecr (peroxisomal trans-2-enoyl-CoA reductase)

Markers, PMID 32513687 (1):
- Mlxipl (MLX interacting protein-like)

Cell type: Hepatocytes, Liver
Subtypes: PC hepatocytes; Periportal PP hepatocytes; Midlobular (ML) hepatocytes; Hepatocytes 1; Hepatocytes 2; Hepatocytes 3; Hepatocytes 4
Papers: Single-cell transcriptomics of 20 Mouse organs creates a Tabula Muris | Inflammatory Cytokine TNFalpha Promotes the Expansion of Primary Hepatocytes in 3D Culture | Landscape of Intercellular Crosstalk in Healthy and NASH Liver Revealed by Single-Cell Secretome Gene Analysis | Single-Cell Transcriptomes Reveal Characteristic Features of Mouse Hepatocytes with Liver Cholestatic Injury | Intestinal IL-17R Signaling Constrains IL-18-Driven Liver Inflammation by the Regulation of Microbiome-Derived Products
